Gene list: Muscular Dystrophy_Muscle - Striated (Skeletal) (MMHCC)_GSE2629
Species: Homo sapiens
Database: Harmonizome dataset GEO Signatures of Differentially Expressed Genes for Diseases
Study: GSE2629
Link: http://www.ncbi.nlm.nih.gov/geo/query/acc.cgi?acc=GSE2629
Set type: disease perturbation
Association: gene-disease associations by differential expression of gene following disease perturbation
Measurement: gene expression by microarray

Increased expression (300):
FPGS, CD74, BPGM, RPL3, EPB41, CYBA, TUBA1A, CCN4, RECK, CRTAP, TPST1, MAN1A1, TRIM27, SEC61A1, CTSH, GRK5, EZH2, NSMCE1, HTRA1, ISLR, B2M, RFLNB, MCAM, FOS, SPARC,
FOLR2, ANK1, CDR2, PAPSS1, C1QA, IGFBP6, BAK1, P4HA1, ADGRD1, CILP2, INTS4, ANAPC2, KDELR3, TIPRL, FKBP2, C1QTNF3, KERA, BNIP3L, CREM, ADCY7, BASP1, DDAH2, BTG2, LEMD1, CPXM2,
SMOC2, HLA-DQB1, NPC2, HLA-DQA1, PAFAH1B2, IDI1, HLA-DRB5, HLA-A, CCL13, THBD, NDN, POLR2H, C1QB, ALG2, CDT1, CLDN5, MOB1A, PSME2, MYADM, VCAM1, ELAVL1, TNC, YIPF5, CNN2, ADSS2,
UGDH, TM7SF3, FKBP9, TUBA1C, EIF2AK3, CA2, IER2, ALAS2, KLF6, DPF3, ARHGDIA, COL3A1, SLC25A25, HNRNPM, DEGS1, SERPINH1, ACTG1, VKORC1, CD34, DLK1, TMED3, VASP, FADS1, ANXA5, EIF4A3,
LEPROT, TENT5C, FN1, BABAM1, SELPLG, LGALS1, RARRES2, PLIN2, RNF141, RPIA, MDFIC, FKBP7, ENPEP, KIF23, DAB2, HLA-DMA, APP, MEST, LAPTM4B, COL14A1, COL1A1, SFRP2, CIP2A, ANXA1, SRSF9,
RSU1, TUBA1B, ALAD, CMTM7, PFKP, CXXC1, GATM, GSN, ITM2C, PNP, CARM1, PABPC1, TM2D3, GOLIM4, TMEM97, TMEM176B, DUSP1, SRSF2, CPSF3, LBP, KCTD12, SH2B3, SNX1, DAP, MYH9,
KRTCAP2, CHAD, ZBTB45, SGK1, TEK, MIF4GD, JPT1, HOXB7, ACTR10, HSP90B1, MCM3, HMGN1, SLC71A2, POLR2M, NFKB1, ANTXR2, VAMP3, ALDH1L2, FYN, SEC61B, SF3A1, GAS1, POLA1, THBS2, F11R,
HNRNPD, TMEM176A, SERP1, TNFRSF1A, TYROBP, SYPL2, STAB1, BCL6B, ALDH1A3, DYNLRB1, MRPL16, CNN3, IQGAP1, CCN3, TMEM59, PLTP, RRP7A, MRC1, NUCB1, CCN2, ANAPC11, EFS, ANXA3, ID3, QNG1,
MAT2A, SMC4, GNPNAT1, EMP1, CCNDBP1, SRSF3, SRSF1, CFL1, TRIM25, QDPR, SEC31A, PADI2, WLS, NUMA1, DNTT, MPP1, TSPO, CSRP2, PTDSS1, RAB3IL1, RAB34, CTSA, FSTL1, POLE4, STMN1,
TAGLN2, ILRUN, GJA1, IPO11, FAM117A, PDIA6, DYNLL1, RUFY1, EHMT2, SEPTIN9, TSPYL4, APEX1, ANGPTL2, FRMD6, RANBP1, ID1, IGF1, NUP85, IGSF10, SPATA13, POLR2D, SNU13, ATF6B, ATP5IF1, IRF1,
STXBP1, SLC7A7, CAVIN3, ITM2B, SLC37A4, ISYNA1, PTTG1IP, MCRIP1, BLNK, ITSN1, MPO, DDX18, MED10, SLC35E1, LYRM2, PFKL, INPP5A, PPIB, RBPJ, KIF22, CDKN2C, UBTF, MAP4K4, KRR1, EVI2A,
CD81, ARMC10, SERPINF1, RAB8A, AMMECR1L, CDC73, CLIC4, EBF3, MKRN1, SCOC, SCG3, MAP3K4, GPAA1, ISOC1, CCR2, LGALS3BP, CSRP1, MAPK14, SRRT, RNF5, SCMH1, FUT8, TUBB, PPIC, COL1A2

Decreased expression (300):
BDNF, DPEP1, XPO7, USE1, INCA1, HAGH, FEM1A, OSBP, NDUFS2, MYOM1, SRP68, LARP4B, AHCY, NAMPT, DNAJB2, ATRAID, NMT1, CRNKL1, TRPC4AP, LPIN1, KCMF1, ABCB4, UBXN4, LARS1, PRRC1,
PSMD8, PRUNE1, PYGM, USP15, KDM6A, MARCHF6, PSMC3, INPP5K, MRPL37, SLC25A28, SLC25A36, ABCF2, KIF3C, DYRK1A, RRAGD, STK40, COPS5, ZSWIM7, CA4, EIF2S1, FKBP5, EIF2B5, GPX4, PSMC2, PNPLA2,
CEP350, LAS1L, XIRP1, TXN, PSMB7, EIF5, CDADC1, ATF4, HAX1, VMP1, NAE1, SQSTM1, WDR7, RAB7A, COX7A1, ARL8B, PAK1IP1, AKAP8L, CTPS2, YWHAG, PSMA7, PTPN21, CAB39, TXNRD2, RCAN1,
OSMR, ANKRD17, SCARB2, PCBP2, NDUFA6, NUCLEOLIN, CPD, SLC12A2, GPHN, DNAJC2, RERE, SDHAF1, PRPF19, RIT1, HERC1, EMD, SGCG, ATP6V1E1, COX6B1, PSMD4, PSMA3, PRDX6, RDX, ARIH2, DYM,
PSMD6, EIF2B1, SLC38A5, MAFB, PSMD12, PSMC6, SDHA, TBCK, BAG3, PSMA1, HSPH1, POPDC3, RAB14, PRKCQ, ART3, PCYT1A, NOTCH3, PSMA5, RNF8, AAMP, ZRANB1, POLD4, GADD45B, BLTP3A, MLLT11,
UROS, LAMTOR3, DNAJB11, NDUFB11, FABP5, MRPL20, KCNMA1, HSPA4, PLIN4, THRAP3, RAP1A, FXR1, MAD2L1BP, ETF1, NPM1, DPM1, UBE2G1, CITED2, COPS8, MTM1, KLHL7, SUN2, ATG4B, CUL1, ETFA,
SGCB, IGF1R, WWTR1, IRF2BP1, CACUL1, KAT2B, KCNA7, ZNF292, ZWINT, DPP7, PSMC1, SLC41A1, MAP1LC3A, NT5DC3, CLOCK, PSMD3, NDUFA2, ERP44, THOP1, SNW1, DNAJA2, HSPA9, SNX2, RYR1, PSMB1,
MRPL41, WDR26, SLC38A4, CHMP3, UBR3, PUM2, GTF2A1, METTL18, PDK1, CUL3, CD151, VLDLR, USP7, ABHD5, TLE1, RETREG1, ATP5F1A, PHOSPHO2, PNKD, FBXW11, MGP, PAIP2B, HDAC2, WDR43, CTSD,
SIX4, NDRG2, CD320, POLDIP2, ATP2C1, TLK2, MORF4L1, ZNF35, GOLGA4, AGL, PSMA4, GYG1, TPD52L1, ACTL6A, PEX19, PIGX, OAT, CKMT2, COPS3, UBA3, DES, EYA3, USP24, USP9X, NIPBL,
EZH1, RBM8A, CHTF8, KIF1C, VPS4A, GDF15, GLUL, SYF2, ZFTRAF1, XPNPEP1, BCLAF1, ZNF703, TXNRD1, PPM1B, CACNA1S, ATP5F1D, MFN1, RNF19A, MRPL27, CSTF1, KCNJ12, VMA12, H2BC10, MCL1, RORC,
ATP2A3, RNF13, SMS, PSMB3, PAM16, CENPBD1P, PPP2CA, PSMA2, SF3B1, GNPAT, UTP4, HIBADH, CDKN1A, DCAF11, EXOSC5, RBM17, ABCG2, SIRT2, NR2C1, TIMM10, PELO, MYO9A, RBBP6, DIAPH1, BPNT2,
ART1, TTC17, UPP2, NOP10, SLK, FCGRT, NPY, DNAJB6, ATP5F1C, CUL4A, TPR, FTH1, CASQ2, NOP58, DDX47, TP53INP2, MLF1, MRPS11, NR1H3, UBL3, CLPTM1, OSBPL1A, CCNG2, PDCD7, FH
